# leiomyomatosis

Organism: Rattus norvegicus
Source: Alliance of Genome Resources disease annotations
Evidence codes: IEA electronic annotation

A leiomyoma that is multiple and diffuse.

Associated genes (2):
- Cd44 (CD44 molecule): marker via orthology, IEA based on CD44 (Hsa)
- Fh (fumarate hydratase): implicated via orthology, IEA based on FH (Hsa), FUM1 (Sce)

Identifier: DOID:5138
Synonyms: leiomyomatoses
Parent terms: is a leiomyoma
